# regulation of exocytosis (GO:0017157)

Organism: Caenorhabditis elegans
Source: WormEnrichr library Coexpression Predicted GO Biological Process 2018
Set type: genes predicted for the term from their co-expression with genes already linked to it

Genes (200):
dop-6 flp-18 pkc-1 ckk-1 amt-3 aex-3 K11H12.9 tax-6 cwp-5 sbt-1 tyra-2 lgc-55 grk-2 daf-38 dgk-1 snt-5 npr-18 lgc-58 gcy-8 trp-2 tbc-8 flp-1 dop-5 flp-7 pag-3
sulp-1 ubc-17 dop-2 cab-1 unc-36 snt-7 ckr-2 mapk-15 kin-2 cha-1 unc-18 flp-9 unc-47 lgc-57 egl-36 avr-14 pde-4 jnk-1 tpa-1 unc-10 mvk-1 twk-29 gbb-2 ccb-1 cdka-1
unc-13 frm-3 tag-180 twnk-1 rab-37 lgc-46 unc-41 lgc-56 pde-1 lgc-39 lgc-50 klu-2 unc-2 C09G1.4 npr-27 lgc-38 scd-2 snt-1 F54C9.7 mgl-3 twk-17 egl-21 gnrr-4 glr-3 unc-108
snt-4 unc-77 gpa-3 olrn-1 ceh-17 dop-1 M03C11.1 lite-1 ser-2 nhr-6 slo-1 nsf-1 klu-1 glr-1 cat-1 acr-2 gcy-15 npr-1 cpna-4 egl-10 npr-17 pde-3 kin-1 twk-39 dop-3
gar-1 unc-14 snt-3 irk-1 egl-47 qui-1 cal-4 gar-2 mgl-2 ser-3 flp-11 lgc-41 unc-8 twk-7 dyn-1 unc-25 egl-8 npr-3 dkf-2 F21D12.3 ida-1 trp-1 sta-1 ubc-21 egl-3
sad-1 cho-1 aat-5 syd-1 npr-16 lron-14 mod-1 ptl-1 odr-10 unc-64 egl-2 unc-80 gpa-14 nlp-14 K09E9.4 unc-31 npr-4 nlp-1 amt-2 mec-4 ceh-24 glc-3 ser-4 pdfr-1 bug-1
unc-17 trk-1 unc-104 rimb-1 mec-1 rga-6 snet-1 rbf-1 tyra-3 acr-19 flp-12 marc-5 daf-37 gbb-1 sol-1 abts-3 gpcp-1 unc-79 unc-43 gpa-2 odr-3 mec-18 cdk-14 kcnl-2 aex-2
tbc-16 cpna-5 che-12 clip-1 plc-1 ncx-4 dat-1 gpa-7 acy-2 glr-5 unc-103 snn-1 ser-7 daf-5 lgc-30 cfi-1 rab-3 cmk-1 madd-4 eat-4 unc-58 nca-2 unc-7 F10E7.9 unc-9
